Organism: Homo sapiens
Source: Harmonizome dataset Pathway Commons Protein-Protein Interactions
Set type: interacting protein
Association: protein-protein associations from low-throughput or high-throughput protein-protein interaction data
Measurement: association by data aggregation

Genes (3):
- XCL2 (X-C motif chemokine ligand 2)
- XCL1 (X-C motif chemokine ligand 1)
- GRK6 (G protein-coupled receptor kinase 6)

Gene set: XCR1
chemokine (C motif) receptor 1. The protein encoded by this gene is a chemokine receptor belonging to the G protein-coupled receptor superfamily. The family members are characterized by the presence of 7 transmembrane domains and numerous conserved amino acids. This receptor is most closely related to RBS11 and the MIP1-alpha/RANTES receptor. It transduces a signal by increasing the intracellular calcium ions level. The viral macrophage inflammatory protein-II is an antagonist of this receptor and blocks signaling. Two alternatively spliced transcript variants encoding the same protein have been found for this gene. [provided by RefSeq, Jul 2008] (NCBI Entrez Gene Database, 2829)
Link: http://www.ncbi.nlm.nih.gov/gene/2829
